# Left ventricular noncompaction

Organism: Homo sapiens
Source: Enrichr library Jensen DISEASES
Set type: genes associated with a disease
Resource: http://diseases.jensenlab.org/

Genes (16):
- MYL2 (myosin light chain 2)
- TPM1 (tropomyosin 1)
- PRDM6 (PR/SET domain 6)
- YWHAE (tyrosine 3-monooxygenase/tryptophan 5-monooxygenase activation protein epsilon)
- FKBP1A (FKBP prolyl isomerase 1A)
- LUZP1 (leucine zipper protein 1)
- ATRN (attractin)
- MYH7 (myosin heavy chain 7)
- OBSCN (obscurin, cytoskeletal calmodulin and titin-interacting RhoGEF)
- MIPEP (mitochondrial intermediate peptidase)
- MIB1 (MIB E3 ubiquitin protein ligase 1)
- PRDM16 (PR/SET domain 16)
- MYL3 (myosin light chain 3)
- PLEKHM2 (pleckstrin homology and RUN domain containing M2)
- RLF (RLF zinc finger)
- DTNA (dystrobrevin alpha)
